Organism: Homo sapiens
Source: miEAA, miRBase Seed family mature

microRNAs (1):
hsa-miR-6782-3p

microRNA set: ACCUUUG
